# SIGNAL TRANSDUCTION INHIBITOR

Organism: Homo sapiens
Source: DGIdb

Targets (4):
- MAPK3 (mitogen-activated protein kinase 3): NCI
- MAPK8 (mitogen-activated protein kinase 8): NCI
- IL6 (interleukin 6): NCI
- IL2 (interleukin 2): NCI
